Set: GOBP_NUCLEIC_ACID_CATABOLIC_PROCESS
Species: Mus musculus
Database: MSigDB 2026.2.Mm, GO biological process
Description: nucleic acid catabolic process
Exact source: GO:0141188

Members (405):
A1cf, Adarb2, Ago1, Ago2, Ago3, Ago4, Aifm1, Akt1, Alkbh5, Ang, Ang2, Ang4, Ang5, Angel1, Angel2, Apaf1, Apex1, Apobec1, Arid5a, Armc5, Atm, Axin2, Bax, Bicc1, Blvra,
Boll, Brf1, Btg2, C1qbp, Cacng7, Calcr, Caprin1, Carhsp1, Casc3, Casp3, Cck, Cdk7, Celf1, Cfap161, Cidea, Cirbp, CK137956, Cnot1, Cnot10, Cnot2, Cnot3, Cnot4, Cnot6, Cnot6l, Cnot7,
Cnot8, Cnot9, Cpeb3, Cryz, Csdc2, Csde1, Ctif, Cul3, Cul4a, Dazl, Dbr1, Dcaf12, Dcp1a, Dcp1b, Dcp2, Dcps, Ddx49, Ddx5, Dffa, Dffb, Dhx34, Dhx36, Dhx9, Dicer1, Dis3,
Dis3l, Dis3l2, Dkc1, Dna2, Dnase1, Dnase1l1, Dnase1l2, Dnase1l3, Dnase2a, Dnase2b, Dnd1, Dxo, E2f1, Edc3, Edc4, Eif3e, Eif4a3, Eif4a3l1, Eif4a3l2, Eif4enif1, Elavl1, Elavl4, Elob, Elobl, Eloc,
Endog, Epha4, Ern2, Exog, Exosc1, Exosc10, Exosc2, Exosc3, Exosc4, Exosc5, Exosc6, Exosc7, Exosc8, Exosc9, Fam76b, Fastk, Fastkd1, Fastkd2, Fastkd3, Fastkd5, Fbh1, Fbll1, Fen1, Fmr1, Foxl2,
Fto, Fus, Fxr1, Fxr2, Gata5, Gdnf, Gigyf2, Grsf1, Gtpbp1, Gtpbp2, Gtsf1, Hbs1l, Helz, Hnrnpa0, Hnrnpab, Hnrnpd, Hnrnpm, Hnrnpu, Hsf1, Hspa1a, Hspa1b, Igf2bp1, Igf2bp2, Igf2bp3, Igfbp3,
Ikbke, Il6, Ints1, Ints10, Ints11, Ints12, Ints13, Ints14, Ints15, Ints2, Ints3, Ints4, Ints5, Ints6, Ints7, Ints8, Ints9, Isg20, Jak2, Khnyn, Khsrp, L1td1, Larp1, Larp4b, Lin28a,
Lin28b, Lrpprc, Lsm1, Lsm14b, Lsm2, Lsm4, Lsm5, Lsm6, Lsm7, Magoh, Magohb, Mapk8, Mapk9, Mapkapk2, Meioc, Mettl1, Mettl14, Mettl16, Mettl3, Mettl4, Mex3d, Mir144, Mir196a-1, Mir196a-2, Mir196b,
Mir451a, Mir451b, Mir466l, Mir7578, Mirlet7b, Mirlet7c-1, Mirlet7c-2, Mlh1, Mov10, Mrto4, Mtdh, Mtor, Mtpap, Mtrex, Mus81, Myd88, Myef2, N4bp2, Naf1, Nanos1, Nanos2, Nanos3, Nbas, Nbdy, Ncbp1,
Ncbp2, Nicol1, Nlrp5, Nme1, Nme5, Nme7, Nme8, Nmnat1, Noct, Npm1, Nrde2, Nsun2, Nsun4, Nudt12, Nudt16, Nudt16l2, Nynrin, Oas2, Pabpc1, Pabpc4, Pabpn1, Pabpn1l, Paip1, Pan2, Pan3,
Parn, Patl1, Patl2, Pcbp4, Pde12, Pde6c, Pelo, Phax, Pias4, Piwil1, Piwil2, Piwil4, Pkp1, Pkp3, Plekhn1, Plxnb2, Pnldc1, Pnpt1, Pnrc1, Pnrc2, Pop1, Ppp2ca, Ppp2r1a, Prr5l, Prrc2a,
Prrc2b, Pum1, Pum2, Pym1, Qki, Rbm10, Rbm24, Rbm33, Rbm38, Rbm46, Rbm47, Rbm7, Rbm8a, Rbx1, Rc3h1, Rc3h2, Rexo2, Rexo4, Rgn, Rida, Riok3, Rnaseh1, Rnaseh2a, Rnaseh2b, Rnaseh2c,
Rnasel, Rnaset2a, Rnaset2b, Rnf10, Rnh1, Rnps1, Rock1, Rock2, Samd4, Samd4b, Scgb1a1, Secisbp2, Senp1, Setmar, Sgms1os1, Sidt2, Skic2, Skic3, Skic8, Slc11a1, Slfn1, Slfn14, Slfn2, Slfn8, Slfn9,
Slirp, Smg1, Smg5, Smg6, Smg7, Smg8, Smg9, Snd1, Srsf1, Ssb, Stat3, Supv3l1, Swt1, Syncrip, Taf15, Tardbp, Tbrg4, Tent2, Tent4a, Tent4b, Tent5a, Tent5b, Tent5c, Tent5d, Tesk1,
Thrap3, Tirap, Tnfrsf1b, Tnrc6a, Tnrc6b, Tnrc6c, Tob1, Traf2, Traf3ip2, Traf5, Trdmt1, Trex1, Trex2, Trim71, Trir, Trnt1, Ttc5, Tut1, Tut4, Tut7, Upf1, Upf2, Upf3a, Upf3b, Vegfa,
Vim, Vip, Vps54, Wdr4, Wdr82, Xrn1, Xrn2, Ybx1, Ybx2, Ythdf1, Ythdf2, Ythdf3, Zar1, Zc3h12a, Zc3h12b, Zc3h12c, Zc3h12d, Zc3h14, Zc3h18, Zc3h4, Zc3hav1, Zcchc17, Zcchc7, Zfp36, Zfp36l1,
Zfp36l2, Zfp36l3, Zhx2, Zpr1, Zswim8
